microRNA set: MTIF2
Species: Homo sapiens
Database: miEAA, NPInter mature

microRNAs (1):
hsa-miR-371a-3p
